1,3-beta-D-glucan synthase activity
Candida albicans SC5314, Gene Ontology annotations

Catalysis of the reaction: UDP-glucose + [(1->3)-beta-D-glucosyl](n) = UDP + [(1->3)-beta-D-glucosyl](n+1).

Identifier: GO:0003843
Synonyms: beta-1,3-glucan synthase activity; callose synthase activity
Parent terms: is a UDP-glucosyltransferase activity
Aspect: molecular function
Evidence codes: IBA biological aspect of ancestor; IDA direct assay; IEA electronic annotation; IMP mutant phenotype; ISS sequence or structural similarity

Genes annotated directly (3):
- GSC1 (1,3-beta-glucan synthase): enables, IDA PMID:9209021; IMP PMID:9209021; IMP PMID:8757860; ISS PMID:9209021; 1 more
- GSL1 (Gsl1p): enables, IEA; IBA
- GSL2 (Gsl2p): enables, IEA; IBA
